# positive regulation of endothelial cell chemotaxis

Organism: Homo sapiens
Source: miEAA, miRPathDB GO Biological process mature

microRNAs (14):
- hsa-miR-1-5p
- hsa-miR-101-3p
- hsa-miR-133b
- hsa-miR-140-5p
- hsa-miR-144-3p
- hsa-miR-198
- hsa-miR-199a-3p
- hsa-miR-200b-3p
- hsa-miR-200c-3p
- hsa-miR-205-5p
- hsa-miR-206
- hsa-miR-296-5p
- hsa-miR-378a-3p
- hsa-miR-503-5p
